Organism: Homo sapiens
Source: ChEA3 tissue library, innate immunity
Content: genes co-expressed with the factor in samples of this tissue

Co-expressed genes (300):
FAM185BP, ZNF586, COQ10A, OXSM, RP11-486M3.3, YARS2, CHRNG, ZNF689, NSL1, CPNE5, RHOQP1, RP11-792A8.3, DQX1, AC008746.5, IGLV1-47, FMR1NB, TAS2R43, RP11-777F6.3, CUZD1, HPR, RP11-532F6.2, RP11-403I13.10, RNF138P1, RP11-157F20.1, TMEM256P2,
RP11-49K24.5, KRT8P3, RP11-562A8.1, RP11-263C24.3, RP11-526K21.2, AC141272.1, IGHV3-11, RP11-280O24.3, ZNF29P, HLA-Z, RP11-760D2.12, CYMP, RP5-892G5.2, AC010086.1, AC009945.4, NDUFA5P3, RP11-775L16.1, ATP8A2P3, OR2X1P, CTD-2195M18.2, RP11-344P13.3, ZNF705B, OR4K17, RP11-106D4.3, MTCO2P3,
OR1S1, HMGN2P30, OR5D14, DUX4L16, SLC25A15P3, RP11-70K10.2, OR52M1, CTD-3233P19.7, RPS27P22, AC016694.2, TRAV18, NDUFB4P8, EVX1, RPL31P52, C6orf58, NACAP7, HMGB1P45, CLK3P2, TM4SF18, TAS1R3, POM121L6P, RP11-723O4.3, RP11-361M10.3, RP11-322D14.1, POU5F1P4,
GTF2IP6, AC006946.12, KRTAP5-4, AC019181.3, CIAPIN1P, CIMIP2C, ZDHHC20P4, RPSAP43, HOXA4, RP11-430H12.2, RP11-883G10.1, ZIK1, RPL21P7, POM121L14P, RP11-173E2.1, FDPSP6, C19orf44, GTF2IP2, DMBT1, RPSAP5, CTA-351J1.1, DUX4L50, FRMD8P1, CAPN13, IGKV3-15,
TNFRSF13B, OCLM, AC068134.10, KRT72, LRRC14B, WDR89, FOXS1, CLRN1, RP11-23J18.1, RPL35AP21, OFD1P17, ZNF658B, NIF3L1, ALOX12P2, C20orf204, PNPLA5, DDX53, GLI1, ATP2C2, PLSCR2, FCRL2, PIF1, WDR87, RP11-544A12.5, DUX4L46,
PRDM9, SERPINA2, TMEM154, AP4B1, ZNF461, DUX4L37, PPIAP20, SETP3, RBM22P4, FDPSP3, HMGN1P10, RNF113A, CTD-2062A1.2, AC139085.2, SFMBT1, CDC40, LA16C-17H1.3, GPHRB, HMGB3P20, CNEP1R1, NFE2L3P1, MYOT, GRAPL, RBM45, AC093838.4,
ANKRD20A2P, NIPA2, PIGW, RP11-134K13.2, LRRC56, CHST14, SCML4, IGHJ3, ABCA17P, VPS26C, NUP54, POLR1B, SMARCE1P5, ZNF571, ANAPC5, ANAPC10, TMEM14EP, SLC7A6OS, ZKSCAN3, ATE1, ORMDL1, HAUS1, LONP2, MISO1, CT476828.21,
CT476828.5, RPS15AP10, AL513412.1, DUX4L19, IGHV3-48, CAMKMT, CD19, ZNF564, TFB1M, DYDC1, PKHD1, PDC, AC012513.4, GIT2, ZNF296, NUP88, IGHV3-23, ZNF680, KCTD11, ZKSCAN4, DNAJA3, HM190170.1, C10orf71, NCBP1, DCPH1,
PDZK1, ATG9B, MITD1, ASLP1, UGT2B7, RPL3P8, ORC5, RNGTT, UBE3D, TYW3, STEEP1, IGHV4-31, RP11-5P18.1, RBL1, COMMD8, XRCC4, RP11-364L4.1, RP11-102M11.1, ZNF724, MTM1, PTPRCAP, ZNF669, IGHG1, CC2D2B, DNAJC19,
POLR3K, JKAMP, RP4-809F4.1, HAT1, TSGA10, RP11-638I2.10, COPB1, RP11-6B6.3, NT5DC3, RP11-156P1.2, CSTF2, TMEM156, RP11-216M21.1, ANKRD34A, PKD2L2, EMC4, TMC1, RCL1, ULK4P2, COPS3, GTF2H2C_2, IGHV1OR15-1, RP11-294C11.4, LINC00680, VPS4B,
SNTG1, LDHAL6A, MS4A10, GUSBP2, DDX20, SLBP, KRABD4, MRPL16, KRT18P59, ZNF552, RPL24P7, EFCAB8, MRPS18B, RP11-295B17.6, ZNF749, NFS1, RP11-526D8.11, GMCL1, RP11-113D6.10, MBD4, IGLJ3, BECN1, LETMD1, ALG1L1P, RNF216,
IGHM, NAA20, NUP42, TANGO6, ZNF761, GIN1, KRT73, USP10, NPAS1, METTL23, NUDT16L2P, POM121L7P, ATF1, RAET1K, NAALADL1, FAM216A, ACTR3, CNBP, AC005300.5, KRT18P41, ZNF208, PARN, TAF11, CHEK2, DAZAP2

Transcription factor: PCGF6 (polycomb group ring finger 6)
